Organism: Danio rerio
Source: FishEnrichr library Phenotype GeneRIF Predicted zscore
Set type: genes predicted for the term from their co-expression with genes already linked to it

Genes (92):
cdh2, plod1a, sulf1, gar1, lfng, nrarpa, znf503, gli2a, ptch2, mdka, serpinh1b, ackr3b, dla, ephb4b, cdon, notch3, cemip2, sae1, col18a1a, vangl2, krt8, gsc, wnt5b, jam3b, nog1,
amotl2a, selenoh, smo, myo1b, fzd7b, slit3, frem1b, boc, yap1, fzd7a, asic4b, col4a5, smarca4a, wls, lft1, sox11a, tfap2a, foxa2, fezf2, foxc1a, smad1, cldn5a, pitx3, her8a, ajuba,
nr2e1, lamb1a, lhx4, dld, foxd3, fzd2, fgf3, arf1, epha4a, unc119a1, nr2e3, ewsr1a, igf2bp1, chrd, fzd8a, cdkn1ca, cdx4, id1, pcdh18b, gli2b, hoxd4a, sfrp1a, neurog1, fgfr2, isl2a,
sox32, lft2, otx2b, hes3, gbx2, foxa3, tph2, sox9a, alcamb, col4a6, six3b, fgfr1a, meox1, gpc4, cxcl12b, ybx1, efnb2b

Gene list: parapineal organ
